Regulator (lncRNA or gene): LINC01050 (long independently transcribed non-coding RNA 1050)
Species: Homo sapiens
Database: LncTarD

Positively regulated targets (1):
- SPZ1 (spermatogenic leucine zipper 1): Gastric cancer, ceRNA(miR-7161-3p), cell growth(+);cell metastasis; PMID 34749766
